microRNA set: biotin transmembrane transporter activity (GO:0015225)
Species: Homo sapiens
Database: miEAA, GO Annotations indirect mature

microRNAs (168):
hsa-miR-6516-5p, hsa-miR-455-3p, hsa-miR-4496, hsa-miR-6511a-5p, hsa-miR-7977, hsa-miR-6783-5p, hsa-let-7b-5p, hsa-miR-4537, hsa-miR-3927-3p, hsa-miR-6840-3p, hsa-miR-7106-5p, hsa-miR-665, hsa-miR-423-5p, hsa-miR-6884-5p, hsa-miR-510-5p, hsa-miR-6851-5p, hsa-miR-1224-3p, hsa-miR-3664-3p, hsa-miR-4695-5p, hsa-miR-6831-5p, hsa-miR-7162-3p, hsa-miR-4724-5p, hsa-miR-4433a-3p, hsa-miR-195-3p, hsa-miR-3529-5p,
hsa-miR-6813-5p, hsa-miR-4684-5p, hsa-miR-6771-3p, hsa-miR-6124, hsa-let-7a-5p, hsa-miR-212-3p, hsa-miR-3689a-3p, hsa-miR-3937, hsa-miR-485-5p, hsa-miR-4505, hsa-miR-519c-3p, hsa-miR-4500, hsa-miR-4524b-3p, hsa-miR-889-3p, hsa-miR-369-3p, hsa-miR-1252-3p, hsa-miR-181a-2-3p, hsa-miR-762, hsa-miR-139-3p, hsa-miR-4768-3p, hsa-miR-3614-5p, hsa-let-7g-5p, hsa-miR-4712-3p, hsa-miR-6500-3p, hsa-miR-5787,
hsa-miR-149-3p, hsa-let-7e-5p, hsa-miR-26b-5p, hsa-miR-4728-5p, hsa-miR-340-5p, hsa-miR-6133, hsa-miR-2467-3p, hsa-miR-6883-5p, hsa-miR-3167, hsa-miR-3148, hsa-miR-340-3p, hsa-miR-6799-5p, hsa-miR-877-3p, hsa-miR-5196-5p, hsa-miR-5692b, hsa-miR-4524a-3p, hsa-miR-4756-5p, hsa-miR-27b-3p, hsa-miR-1260a, hsa-miR-328-3p, hsa-miR-3612, hsa-miR-1910-3p, hsa-let-7i-5p, hsa-miR-6785-5p, hsa-miR-577,
hsa-miR-4257, hsa-miR-7154-3p, hsa-miR-497-3p, hsa-miR-6130, hsa-miR-24-3p, hsa-miR-3929, hsa-miR-4283, hsa-miR-377-5p, hsa-miR-1273h-5p, hsa-miR-4725-3p, hsa-miR-7158-3p, hsa-miR-548c-3p, hsa-miR-3689b-3p, hsa-miR-4478, hsa-miR-424-3p, hsa-miR-374b-5p, hsa-miR-3662, hsa-miR-3138, hsa-miR-30d-5p, hsa-miR-4635, hsa-miR-1294, hsa-miR-320a-3p, hsa-miR-6779-5p, hsa-miR-19a-3p, hsa-let-7d-5p,
hsa-miR-4492, hsa-miR-6872-5p, hsa-miR-4327, hsa-miR-92a-2-5p, hsa-miR-1234-3p, hsa-miR-185-3p, hsa-miR-7160-5p, hsa-miR-520h, hsa-miR-6780b-5p, hsa-miR-6129, hsa-miR-19b-3p, hsa-miR-4779, hsa-miR-512-5p, hsa-miR-1827, hsa-miR-30b-3p, hsa-miR-4271, hsa-miR-335-5p, hsa-miR-7854-3p, hsa-miR-4802-5p, hsa-miR-379-5p, hsa-miR-199a-5p, hsa-miR-98-5p, hsa-miR-6797-5p, hsa-miR-181a-5p, hsa-miR-4539,
hsa-miR-6780a-5p, hsa-miR-4489, hsa-miR-4747-5p, hsa-miR-6085, hsa-miR-636, hsa-miR-7107-5p, hsa-miR-1321, hsa-miR-4739, hsa-miR-6515-5p, hsa-miR-5690, hsa-miR-4458, hsa-miR-876-5p, hsa-miR-650, hsa-miR-192-5p, hsa-miR-5001-5p, hsa-miR-3151-5p, hsa-miR-3689c, hsa-miR-4510, hsa-miR-222-3p, hsa-miR-4711-5p, hsa-let-7f-5p, hsa-miR-6086, hsa-miR-487a-3p, hsa-miR-6134, hsa-miR-1260b,
hsa-miR-16-2-3p, hsa-miR-10a-5p, hsa-miR-4498, hsa-miR-6827-3p, hsa-miR-5692c, hsa-miR-6515-3p, hsa-miR-6778-5p, hsa-miR-6894-5p, hsa-miR-6499-3p, hsa-miR-1233-5p, hsa-miR-3184-5p, hsa-miR-6127, hsa-miR-1249-5p, hsa-miR-142-3p, hsa-miR-3689d, hsa-let-7c-5p, hsa-miR-374a-5p, hsa-miR-5004-5p
